GO term: UDP-glucose 4,6-dehydratase activity
Species: Dictyostelium discoideum
Database: Gene Ontology annotations
Description: Catalysis of the reaction: UDP-D-glucose = H2O + UDP-4-dehydro-6-deoxy-D-glucose.
Identifier: GO:0050377
Parent terms: is a hydro-lyase activity
Aspect: molecular function
Evidence codes: IEA electronic annotation; ISS sequence or structural similarity

Genes annotated directly (1):
- tgds (hypothetical protein): enables, IEA; ISS
